Organism: Mus musculus
Source: miEAA, miRTarBase mature

microRNAs (2):
- mmu-miR-136-5p
- mmu-miR-17-5p

microRNA set: 2510009E07Rik
